Organism: Homo sapiens
Source: Harmonizome dataset COMPARTMENTS Text-mining Protein Localization Evidence Scores 2025
Set type: cellular component
Association: protein-cellular component associations from automated text-mining of biomedical literature
Measurement: association by text-mining

Genes (486):
PPA1, PRUNE1, KIT, CMA1, GDPGP1, ITPR3, ITPR1, KITLG, IL3, FDPS, ATP12A, ATP4A, MCU, PPIP5K1, LMLN, ARSA, ACCS, CD2, AKR1B10, PLCB1, CD34, CALM3, DNAH8, FCER1A, HECA,
CALML4, CALML6, CALML5, CALML3, IPPK, TNFRSF8, FBF1, VCX, IL3RA, RAB32, TPSAB1, IL4, CD33, MINDY4, IL9, CTSL, MICU1, ADAM7, MICU2, CYP51A1, ANPEP, GABARAPL2, GGPS1, GABARAPL1, SLC31A2,
IP6K1, TFPI, CPA4, CHAD, ATP7A, SLC30A1, ITPK1, IL5, KNG1, IL6, ENPP3, PXDN, CALR, CD99, PXDNL, RYR1, CD7, FYRD1, IFNG, NDST2, THTPA, ASXL1, TPCN2, ERV3-1, PTPRC,
ERVFRD-1, RYR2, CTSC, APOL1, XPR1, MICU3, VDAC1, HAL, UPRT, CD4, SLC30A2, AQP2, CSF2, PPP4C, RAB11A, ITGB7, FDFT1, IL10, TAMALIN, OGA, ZNF160, GNPDA1, IL13, ERVW-1, TPSB2,
TBCE, PGK2, TNF, LAP3, PEX11A, ITGAM, DHFR, SLC10A4, MCOLN1, IL33, CPB2, HSPA9, SLC25A21, BDKRB2, MCOLN3, DHH, TAC1, GAPDH, MCUR1, LTC4S, IL9R, TIMM8A, FIP1L1, DHX34, IPMK,
PPA2, CD8A, RAB28, SPX, AMDHD1, CTSS, ATP5PB, IL1B, TPSG1, MTOR, TPT1, CD9, SLPI, GLCE, SEC63, MYC, EPX, TET2, SLC11A1, FCGR3B, SLC30A10, SMDT1, FUT4, ARG2, CTSG,
AK1, HSPA4, MCOLN2, TGFB1, TOP1, CAMK2G, KIFC2, HRH4, AQP3, CDIPT, SYT10, ATG5, IL17RB, SRSF2, SRGN, TPSD1, HRH2, ZNF395, NTRK1, RUNX1, LETM1, AZIN2, PRODH, CD68, IRF6,
MRGPRX2, STIM1, TRAPPC3L, CPSF3, CCL4, CCL2, CAMK4, IL2, TINAGL1, PPP3R1, HSPB3, PGK1, RBKS, ADCY10, C5AR1, LOC124905743, CPNE1, ENTPD2, PRKACG, INPP1, PRKCA, PRKACB, CCR3, TPI1, PIKFYVE,
TPCN1, ANO3, CD1C, DNTT, VAMP1, CBARP, F9, IFT22, ANXA5, ACP5, TBCB, CANX, ASAH2B, LGALS3BP, GK2, ABL1, TUB, KLKB1, GK, SIGLEC8, PPP1R9B, TSFM, MCUB, GYPE, SRPRA,
ENTPD8, IFT27, LMF1, PLEK2, ITGAX, FCGR2B, TP53RK, P2RX4, THAP1, PCYT2, PLEK, PDP2, F3, SYT7, HEPH, ENDOG, TENM3, APRT, IPO5, GATA1, DEFB106A, RAI1, CHGA, SLC25A37, FCGR1A,
GNAL, PAQR7, HPCA, FAM124B, ATG3, MVD, GATA2, BAG1, STX16, ERP44, PPP3CA, CLTCL1, TRPA1, LYN, TBCD, F5, RPL37, ATP2B4, TSLP, SPTLC2, TXN2, ENTPD3, NUDT3, VPS72, SRMS,
EXOC6, CYCS, SERINC5, ATP6V0A2, SLC24A5, DHPS, CCL3, CYB5R5, MPO, PIK3CA, HM13, PIK3CB, CLSTN1, CCL11, PIK3CG, PLP1, RAB21, ATG7, P2RY1, MST1R, SLC38A3, RAPGEF4, FAM174B, ATOX1, HSPD1,
MT1E, CLTC, NGF, AHCY, SRPK1, IL17F, CYSLTR1, POTEF, TMEM175, LYST, CTSB, VPS8, CYB5R4, AARS1, PIGK, BCR, GNPDA2, CYB5R2, MMP9, PLAT, RAPGEF3, TLR2, KIFC1, ATP6V0A4, CD63,
UMPS, CXCL8, SLC30A4, CCNL2, ACSS2, BECN1, PIK3R4, F7, TRPM8, LINS1, FGF23, FKBP1A, GPHRA, PRPSAP1, ACSS1, IL1A, ULK1, PLPP6, LOC102724560, WDR82, PRAC1, AQP8, ALK, ENTPD1, GPR132,
CETN1, PPP3R2, ITGB3, TBL1X, CYB5R1, UBR4, PROK2, CD1E, SGPL1, ABCE1, HPRT1, CCL5, TFRC, KCNIP4, AARS2, SLC25A28, CRLF2, PXMP2, SNAP23, ACP3, AKT1, NADK2, ATP6V0A1, IFNA2, SDF4,
ALDH7A1, NPM1, PLCZ1, SLC39A7, PEMT, ATG12, CD1B, MLST8, TLR4, IL4R, RAB5A, GABARAP, CYSLTR2, UBE2J1, CAPSL, LAMP1, TPH1, FCGR2A, NCAM1, SFTPA2, PPP1R10, H4C7, TCIRG1, MMP12, CLCN2,
GRPEL1, JAK2, PRPSAP2, RHBDL1, IFNA1, CYB561, PKIG, PEX2, H4C15, PTGDS, RAB23, TOP1MT, THY1, P2RY4, GUSB, PRKD2, CD79A, CD19, AMPD2, CST3, C3, PDGFRA, CD44, ITGA2B, ALPL,
PLG, MYH14, FLT3LG, TMCO1, DHODH, ETV6, PLCXD1, CETN2, VAMP7, TPM3, SMPD1, SLC9A8, PI3, STIM2, UGGT1, FPR3, FGF7, PTRH2, FGF22, FGF16, FGF6, IL7R, RAB5IF, RRAGC, FGF20,
STAT5B, CD69, CD5, FGF17, FGF3, FGF18, H6PD, TGIF2-RAB5IF, FGF5, GPT, SLC25A40, EPRS1, PITRM1, CYB5R3, FGF9, SGPP2, SPHK1, EXT1, CD86, DNAL1, PRKG1, RAB8A, FLT3, PLK3, DPP3,
FKBP2, CHD7, PHGDH, SMIM10L2B, SLC22A1, SORT1, FGF4, RAB2A, PTGS2, FGF8, BDKRB1

Set: Acidocalcisome
An electron-dense acidic membrane-bounded organelle which contains a matrix of pyrophosphate and polyphosphates with bound calcium and other cations. (Gene Ontology, GO_0020022)
Link: http://amigo.geneontology.org/amigo/term/GO:0020022
